# osteoblast proliferation

Organism: Sus scrofa
Source: Gene Ontology annotations
Aspect: biological process
Evidence codes: IEA electronic annotation

The multiplication or reproduction of osteoblasts, resulting in the expansion of an osteoblast cell population. An osteoblast is a bone-forming cell which secretes an extracellular matrix. Hydroxyapatite crystals are then deposited into the matrix to form bone.

Genes annotated directly (2):
- FIGNL1 (fidgetin like 1): involved in, IEA
- MUS81 (MUS81 structure-specific endonuclease subunit): involved in, IEA

Identifier: GO:0033687
Parent terms: is a cell population proliferation
